Organism: Homo sapiens
Source: Human Phenotype Ontology gene annotations

Genes with this phenotype in their diseases (12):
- NEUROG1 (neurogenin 1): cranial dysinnervation disorder, congenital, with absent corneal reflex and developmental delay (OMIM:620469, 1/1)
- MYO15A (myosin XVA): autosomal recessive nonsyndromic hearing loss 3 (OMIM:600316)
- FGF3 (fibroblast growth factor 3): deafness with labyrinthine aplasia, microtia, and microdontia (OMIM:610706, 9/9)
- PRPS1 (phosphoribosyl pyrophosphate synthetase 1): Lethal ataxia with deafness and optic atrophy (ORPHA:1187, frequent)
- RDX (radixin): autosomal recessive nonsyndromic hearing loss 24 (OMIM:611022)
- GPSM2 (G protein signaling modulator 2): Chudley-McCullough syndrome (ORPHA:314597, very frequent)
- SLC12A2 (solute carrier family 12 member 2): hearing loss, autosomal dominant 78 (OMIM:619081, 8/8)
- KCNE1 (potassium voltage-gated channel subfamily E regulatory subunit 1): Jervell and Lange-Nielsen syndrome (ORPHA:90647, very frequent)
- KCNQ1 (potassium voltage-gated channel subfamily Q member 1): Jervell and Lange-Nielsen syndrome (ORPHA:90647, very frequent)
- CIB2 (calcium and integrin binding family member 2): autosomal recessive nonsyndromic hearing loss 48 (OMIM:609439)
- KARS1 (lysyl-tRNA synthetase 1): DEAFNESS, CONGENITAL, AND ADULT-ONSET PROGRESSIVE LEUKOENCEPHALOPATHY (OMIM:619196, 2/2)
- PMP22 (peripheral myelin protein 22): Charcot-Marie-Tooth disease type 1E (ORPHA:90658, occasional)

Phenotype: Profound sensorineural hearing impairment
Complete loss of hearing related to a sensorineural defect.
Identifier: HP:0011476
Synonyms: Profound sensorineural hearing loss
Parent terms: is a Sensorineural hearing impairment; is a Profound hearing impairment
